Organism: Homo sapiens
Source: Harmonizome
Phenotype-causing gene mutations of human phenotypes from disease knowledgebases

## unilateral cleft lip
A non-midline cleft of the upper lip on one side only. (Human Phenotype Ontology, HP_0100333)
Genes: SUMO1

## multiple lentigines
Presence of an unusually high number of lentigines (singular: lentigo), which are flat, tan to brown oval spots. (Human Phenotype Ontology, HP_0001003)
Genes: BRAF, MITF, RAF1, TYR

## short upper lip
Decreased width of the upper lip. (Human Phenotype Ontology, HP_0000188)
Genes: ATRX, FIG4

## vasculitis in the skin
Genes: TREX1

## peg-shaped maxillary lateral incisors
Peg-shaped upper lateral secondary incisor tooth. (Human Phenotype Ontology, HP_0006342)
Genes: WNT10A

## increased hematocrit
An increase in the volume of packed erythrocytes in a blood specimen. (Human Phenotype Ontology, HP_0001899)
Genes: EGLN1, EPAS1, JAK2, SH2B3, VHL

## myocardial fibrosis
Genes: FKTN, LAMP2, TRIM37

## symphalangism affecting the proximal phalanx of the 5th finger
Fusion of the proximal phalanx of the 5th finger with another bone. (Human Phenotype Ontology, HP_0009232)
Genes: NOG

## aplasia/hypoplasia of the distal phalanx of the 2nd finger
Genes: COL2A1

## preauricular skin furrow
A groove of the skin immediately in front of the ear. (Human Phenotype Ontology, HP_0004450)
Genes: FGFR2

## diffuse demyelination of the cerebral white matter
A diffuse loss of myelin from nerve fibers in the central nervous system. (Human Phenotype Ontology, HP_0007162)
Genes: GFAP, HTRA1

## aplasia/hypoplasia of the optic tract
Genes: BMP4

## severe demyelination of the white matter
A severe loss of myelin from nerve fibers in the central nervous system. (Human Phenotype Ontology, HP_0007258)
Genes: L2HGDH

## hypertrophic nerve changes
Genes: EGR2, GDAP1, LITAF, MPZ, PMP22, PRX

## bidirectional ventricular ectopy
Genes: KCNJ2

## malignant genitourinary tract tumor
The presence of a malignant neoplasm of the genital system. (Human Phenotype Ontology, HP_0006758)
Genes: MLH1, MSH2

## deficient excision of uv-induced pyrimidine dimers in dna
Genes: FANCA, FANCC, FANCD2, FANCE

## primary ovarian failure
Genes: BMP15, DCAF17, NBN, PMM2

## decreased plasma free carnitine
A decreased concentration of free (unbound) carnitine in the blood. (Human Phenotype Ontology, HP_0008315)
Genes: CPT2

## fetal megacystis
Fetal megacystis is an abnormally enlarged bladder identified at any gestational age. (Human Phenotype Ontology, HP_0010956)
Genes: ACTG2

## hypoplastic nasal tip
Genes: EFNB1

## cochlear degeneration
Degeneration of the cochlea. (Human Phenotype Ontology, HP_0005102)
Genes: COCH

## aplasia/hypoplasia of the cervical spine
Aplasia or developmental hypoplasia of the cervical vertebral column. (Human Phenotype Ontology, HP_0011041)
Genes: FLNB, SLC26A2, SOX9

## right ventricular failure
Reduced ability of the right ventricle to perform its function (to receive blood from the right atrium and to eject blood into the pulmonary artery), often leading top pitting peripheral edema, ascites, and hepatomegaly. (Human Phenotype Ontology, HP_0001708)
Genes: BMPR2

## distal/middle symphalangism of 5th finger
Fusion of the terminal/distal and middle phalanges of the 5th finger. (Human Phenotype Ontology, HP_0009244)
Genes: TFAP2B

## disorganization of the anterior cerebellar vermis
Genes: OPHN1

## deep anterior chamber
Increased depth of the anterior chamber, i.e., the anteroposterior distance between the cornea and the iris is increased. (Human Phenotype Ontology, HP_0007765)
Genes: LTBP2

## facial hyperostosis
Excessive growth (overgrowth) of the facial bones, that is of the facial skeleton. (Human Phenotype Ontology, HP_0005465)
Genes: AKT1, GJA1, SOST

## abnormality of lens shape
An abnormal shape of the lens. (Human Phenotype Ontology, HP_0011526)
Genes: COL4A3, COL4A4, COL4A5, LAMB2

## normocytic hypoplastic anemia
A type of hypoplastic anemia in which the erythrocytes have a normal cell volume (the mean corpuscular volume is within normal limits). (Human Phenotype Ontology, HP_0004819)
Genes: MVK


Collection: HPO Gene-Disease Associations
